Organism: Homo sapiens
Source: Harmonizome dataset Rummagene Transcription Factor Associations 2026
Set type: transcription factor
Association: gene-transcription factor associations from automated text-mining of biomedical literature
Measurement: association by text-mining

Genes (50):
- FOXI1 (forkhead box I1)
- FOXI2 (forkhead box I2)
- FOXI3 (forkhead box I3)
- FOXJ1 (forkhead box J1)
- FOXJ2 (forkhead box J2)
- FOXJ3 (forkhead box J3)
- FOXK1 (forkhead box K1)
- FOXK2 (forkhead box K2)
- FOXL1 (forkhead box L1)
- FOXL2 (forkhead box L2)
- FOXL2NB (FOXL2 neighbor)
- FOXM1 (forkhead box M1)
- FOXN1 (forkhead box N1)
- FOXN2 (forkhead box N2)
- FOXN3 (forkhead box N3)
- FOXN4 (forkhead box N4)
- FOXO1 (forkhead box O1)
- FOXO3 (forkhead box O3)
- FOXO3B (forkhead box O3B)
- FOXO4 (forkhead box O4)
- FOXO6 (forkhead box O6)
- FOXP1 (forkhead box P1)
- FOXP2 (forkhead box P2)
- FOXP3 (forkhead box P3)
- FOXP4 (forkhead box P4)
- FOXQ1 (forkhead box Q1)
- FOXR1 (forkhead box R1)
- FOXR2 (forkhead box R2)
- FOXRED1 (FAD dependent oxidoreductase domain containing 1)
- FOXRED2 (FAD dependent oxidoreductase domain containing 2)
- FOXS1 (forkhead box S1)
- FPGS (folylpolyglutamate synthase)
- FPGT (fucose-1-phosphate guanylyltransferase)
- FPGT-TNNI3K (FPGT-TNNI3K readthrough)
- FPR1 (formyl peptide receptor 1)
- FPR2 (formyl peptide receptor 2)
- FPR3 (formyl peptide receptor 3)
- FRA10AC1 (FRA10A associated CGG repeat 1)
- FRAS1 (Fraser extracellular matrix complex subunit 1)
- FRAT1 (FRAT regulator of Wnt signaling pathway 1)
- FRAT2 (FRAT regulator of Wnt signaling pathway 2)
- FREM1 (FRAS1 related extracellular matrix 1)
- FREM2 (FRAS1 related extracellular matrix 2)
- FREM3 (FRAS1 related extracellular matrix 3)
- FRG1 (FSHD region gene 1)
- FRG2 (FSHD region gene 2)
- FRG2B (FSHD region gene 2 family member B)
- FRG2C (FSHD region gene 2 family member C)
- FRK (fyn related Src family tyrosine kinase)
- FRMD1 (FERM domain containing 1)

Gene set: PMC11328671-jitc-12-4-s003.pdf-117-FOXH1_FOXH1
Study: PMC11328671
